Cleft maxillary alveolar ridge
Homo sapiens, Human Phenotype Ontology gene annotations

A gap (cleft) affecting one of the alveolar ridges, which are the protuberances in the mouth that contain the sockets (alveoli) of the teeth. An alveolar cleft can affect all structures of the alveolar ridge, including the gingiva, other mucosa, periosteum, alveolar bone, and teeth. Alveolar cleft occurs in response to divergence from normal development during frontonasal prominence growth, contact, and fusion. The most common alveolar portion of the cleft is located between the lateral incisor and the canine.

Identifier: HP:0010289
Synonyms: Alveolar cleft; Alveolar ridge cleft; Cleft anterior maxilla; Cleft maxillary alveolus; Cleft of alveolar ridge of maxilla; Cleft of gum ridge
Parent terms: is a Orofacial cleft
Child terms with annotated genes: Unilateral alveolar cleft of maxilla (1); Bilateral alveolar cleft of maxilla (1)

Genes with this phenotype in their diseases (2):
- NUAK2 (NUAK family kinase 2): anencephaly 2 (OMIM:619452, 1/2)
- PUF60 (poly(U) binding splicing factor 60): 8q24.3 microdeletion syndrome (ORPHA:508488, occasional)

Further genes annotated to more specific terms (2):
AMOTL1, NEK1
